delayed tooth eruption
Mus musculus, Mouse Genome Informatics, Mammalian Phenotype annotations of single-gene genotypes

postponed onset of the growth of the teeth out of the gums

Identifier: MP:0003053
Parent terms: is a abnormal tooth eruption

Genes whose perturbation gives this phenotype (11):
- di (duplicate incisors): di/di PMID:17247738
- Dip2a (disco interacting protein 2 homolog A): Dip2a<tm2a(KOMP)Wtsi>/Dip2a<tm2a(KOMP)Wtsi> PMID:33184751
- Enam (enamelin): Enam<tm1.1Jcch>/Enam<tm1.1Jcch> PMID:18252720
- Il1r1 (interleukin 1 receptor, type I): Il1r1<tm1Imx>/Il1r1<tm1Imx> PMID:10946764
- Itga11 (integrin alpha 11): Itga11<tm1Dgul>/Itga11<tm1Dgul> PMID:17420280
- Mmp14 (matrix metallopeptidase 14 (membrane-inserted)): Mmp14<tm1Ktry>/Mmp14<tm1Ktry> PMID:12952213
- Otud7a (OTU domain containing 7A): Otud7a<em1Cpsc>/Otud7a<em1Cpsc> PMID:29395075
- Sack1h (scaffolding CK1 anchoring protein H): Fam83h<tm1.1Jpsi>/Fam83h<tm1.1Jpsi> PMID:26788537
- Sp6 (trans-acting transcription factor 6): Sp6<tm1Yoya>/Sp6<tm1Yoya> PMID:18156176
- Tcirg1 (T cell, immune regulator 1, ATPase, H+ transporting, lysosomal V0 protein A3): Tcirg1<oc>/Tcirg1<oc> PMID:10709991
- Trps1 (transcriptional repressor GATA binding 1): Trps1<tm1.1Shiv>/Trps1<tm1.1Shiv> PMID:31130868
